Organism: Homo sapiens
Source: DSigDB
Evidence: PubChem bioassay activity

Targets (1):
- AKR1C4 (aldo-keto reductase family 1 member C4)

Compound: beta-Glycyrrhetinic acid
